cellular response to oxygen levels
Homo sapiens, Harmonizome dataset GO Biological Process Annotations 2015

Any process that results in a change in state or activity of a cell (in terms of movement, secretion, enzyme production, gene expression, etc.) as a result of a stimulus reflecting the presence, absence, or concentration of oxygen. (Gene Ontology, GO_0071453)

Link: http://amigo.geneontology.org/amigo/term/GO:0071453
Set type: biological process

Genes (114):
ACAA2 ADAM8 AKT1 ANGPT4 ANKRD1 AQP1 ARNT ATG7 BAD BCL2 BMP7 BNIP3 CA9 CAV1 CCNB1 CLCA1 CPEB1 CPEB2 CPEB4 CREBBP CUL2 E2F1 EDN1 EGLN1 EGLN2
EGLN3 EGR1 ELOB ELOC EP300 EPAS1 EPO FABP1 FAM162A FAS FMN2 FNDC1 FOXO1 GATA6 GNB1 GNGT1 HIF1A HIF1AN HIF3A HIGD1A HIPK2 HMOX1 HP1BP3 HYOU1 ICAM1
IRAK1 IREB2 KCND2 KCNK3 LMNA LPAR1 MDM2 MDM4 MGARP MT3 MTOR MYOCD MYOD1 NDRG1 NKX3-1 NOX1 NPEPPS OPRD1 P4HB PICK1 PINK1 PMAIP1 PPARD PPARG PPARGC1A
PRKAA1 PRKCE PTGIS PTGS2 RBX1 RGCC RORA RPS27A S100B SFRP1 SIRT1 SIRT2 SLC11A2 SLC29A1 SLC2A4 SLC9A1 SRC STC1 STC2 SUV39H1 SUV39H2 TBL2 TERT TP53 TRPC6
TWIST1 UBA52 UBB UBC UBE2D1 UBE2D2 UBE2D3 UBQLN1 UCK2 UCN2 UCN3 VASN VEGFA VHL
